Organism: Mus musculus
Source: miEAA, miRTarBase mature

microRNAs (8):
mmu-miR-17-5p, mmu-miR-181a-5p, mmu-miR-19b-3p, mmu-miR-297a-5p, mmu-miR-301b-3p, mmu-miR-30e-5p, mmu-miR-340-5p, mmu-miR-425-5p

microRNA set: Aff4
